Organism: Homo sapiens
Source: Human Phenotype Ontology gene annotations

Genes with this phenotype in their diseases (2):
- ALDH18A1 (aldehyde dehydrogenase 18 family member A1): cutis laxa, autosomal dominant 3 (OMIM:616603, 1/8)
- NMNAT1 (nicotinamide nucleotide adenylyltransferase 1): spondyloepiphyseal dysplasia, sensorineural hearing loss, impaired intellectual development, and leber congenital amaurosis (OMIM:619260, 1/3)

Phenotype: Os odontoideum
Separation of the odontoid process from the body of the axis.
Identifier: HP:0005667
Parent terms: is a Abnormal odontoid process morphology
